Organism: Xenopus laevis
Source: Alliance of Genome Resources disease annotations
Evidence codes: IEA electronic annotation

Associated genes (2):
- ctcf.L (CCCTC-binding factor L homeolog): implicated via orthology, IEA based on CTCF (Hsa)
- ctcf.S (CCCTC-binding factor S homeolog): implicated via orthology, IEA based on CTCF (Hsa)

Disease: autosomal dominant intellectual developmental disorder 21
An autosomal dominant intellectual developmental disorder that has material basis in an autosomal dominant mutation of the CTCF gene on chromosome 16q22.1.
Identifier: DOID:0070051
Synonyms: autosomal dominant mental retardation 21; autosomal dominant non-syndromic intellectual disability 21; CTCF-RELATED CONDITION; CTCF-RELATED DISORDER; CTCF-RELATED NEURODEVELOPMENTAL DISORDER; INTELLECTUAL DISABILITY-FEEDING DIFFICULTIES-DEVELOPMENTAL DELAY-MICROCEPHALY SYNDROME
Parent terms: is a autosomal dominant intellectual developmental disorder
